# REACTOME_HEPARAN_SULFATE_HEPARIN_HS_GAG_METABOLISM

Organism: Homo sapiens
Source: MSigDB 2026.2.Hs, Reactome pathways

Heparan sulfate/heparin (HS-GAG) metabolism

Members (41):
GPC1, GPC2, NDST3, HPSE, NDST1, SGSH, SDC1, GPC4, HSPG2, GLCE, SLC35D2, EXT2, HS6ST2, SDC3, EXTL3, SDC2, GPC5, NDST4, SDC4, HS3ST3B1, HS3ST1, CTSL, GPC6, IDUA, HS6ST3,
NDST2, HGSNAT, HS3ST6, AGRN, GPC3, HPSE2, HS6ST1, HS3ST2, NAGLU, HS3ST5, EXTL2, HS2ST1, HS3ST4, EXT1, HS3ST3A1, IDS

Exact source: R-HSA-1638091
